GO term: succinate dehydrogenase (quinone) activity
Species: Mus musculus
Database: Gene Ontology annotations
Description: Catalysis of the reaction: a quinone + succinate = a quinol + fumarate.
Identifier: GO:0008177
Parent terms: is a succinate dehydrogenase activity; is a oxidoreductase activity, acting on the CH-CH group of donors, quinone or related compound as acceptor
Aspect: molecular function
Evidence codes: IBA biological aspect of ancestor; IEA electronic annotation; IMP mutant phenotype; ISO sequence orthology; ISS sequence or structural similarity; NAS non-traceable author statement

Genes annotated directly (4):
- Sdhd (succinate dehydrogenase complex, subunit D, integral membrane protein): contributes to, IMP PMID:15572694; IMP (occurs in mitochondrion) PMID:15572694; IMP (part of tricarboxylic acid cycle) PMID:31469588
- Sdhb (succinate dehydrogenase complex, subunit B, iron sulfur (Ip)): contributes to, IMP PMID:15572694; IMP (part of tricarboxylic acid cycle) PMID:31469588 | enables, IEA; ISS; ISO
- Sdhc (succinate dehydrogenase complex, subunit C, integral membrane protein): contributes to, IMP PMID:15572694; IMP (part of tricarboxylic acid cycle) PMID:31469588
- Sdha (succinate dehydrogenase complex, subunit A, flavoprotein (Fp)): contributes to, IMP PMID:15572694; IMP (part of tricarboxylic acid cycle) PMID:31469588; ISS; IBA; 2 more | enables, IEA; ISO

Complexes and other annotated entities (1):
- Mitochondrial respiratory chain complex II: enables, NAS PMID:30030361
